Disease: autosomal dominant intellectual developmental disorder 69
Species: Rattus norvegicus
Database: Alliance of Genome Resources disease annotations
Description: An autosomal dominant intellectual developmental disorder characterized by developmental delay with variably impaired intellectual development that has material basis in heterozygous mutation in the LMAN2L gene on chromosome 2q11.
Identifier: DOID:0061042
Synonyms: autosomal dominant mental retardation 69; MRD69
Parent terms: is a autosomal dominant intellectual developmental disorder
Evidence codes: IEA electronic annotation

Associated genes (1):
- Lman2l (lectin, mannose-binding 2-like): implicated via orthology, IEA based on LMAN2L (Hsa)
